# regulation of retrograde vesicle-mediated transport, Golgi to ER

Organism: Danio rerio
Source: Gene Ontology annotations
Aspect: biological process
Evidence codes: IBA biological aspect of ancestor

Any process that modulates the frequency, rate or extent of retrograde vesicle-mediated transport, Golgi to ER.

Genes annotated directly (1):
- bet1l (Bet1 golgi vesicular membrane trafficking protein like): involved in, IBA

Identifier: GO:2000156
Synonyms: regulation of cis-Golgi to rough endoplasmic reticulum transport; regulation of cis-Golgi to rough endoplasmic reticulum vesicle-mediated transport; regulation of cis-Golgi to rough ER transport; regulation of cis-Golgi to rough ER vesicle-mediated transport; regulation of retrograde (Golgi to ER) transport; regulation of retrograde transport, Golgi to endoplasmic reticulum
Parent terms: is a regulation of vesicle-mediated transport
Regulates: regulates retrograde vesicle-mediated transport, Golgi to endoplasmic reticulum
